# lipid transfer activity

Organism: Rattus norvegicus
Source: Gene Ontology annotations
Aspect: molecular function
Evidence codes: IBA biological aspect of ancestor; IEA electronic annotation; ISO sequence orthology; ISS sequence or structural similarity

Removes a lipid from a membrane or a monolayer lipid particle, transports it through the aqueous phase while protected in a hydrophobic pocket, and brings it to an acceptor membrane or lipid particle. This results in intermembrane transfer of lipids.

Genes annotated directly (3):
- Cideb (cell death-inducing DFFA-like effector b): enables, IBA; ISO
- Cidec (cell death-inducing DFFA-like effector c): enables, ISS; IBA; ISO
- Ttpa (alpha tocopherol transfer protein): enables, IBA; ISO

Genes annotated directly: enables, IEA; ISO (4):
Atg2b, Bltp3b, Gltp, Pdzd8

Genes annotated directly: enables, ISO (4):
- Atg2a (autophagy related 2A)
- Cidea (cell death-inducing DFFA-like effector a)
- Fabp1 (fatty acid binding protein 1)
- Osbp (oxysterol binding protein)

Genes annotated directly: enables, IEA (6):
- Cptp (ceramide-1-phosphate transfer protein)
- ENSRNOG00000064148
- Gltpd2 (glycolipid transfer protein domain containing 2)
- Osbpl6 (oxysterol binding protein-like 6)
- Osbpl7 (oxysterol binding protein-like 7)
- Plekha8 (pleckstrin homology domain containing A8)

Further genes annotated to more specific terms (57):
Tspo Prelid3b Npc1 Triap1 Apoa5 Stard3 Tmem63b Nme4 Npc2 Osbpl2 Scp2 Rab11fip3 Stard5 Gramd1c Gramd1b Abcg1 Apob Apoa1 Tnfaip8l3 Pitpnm2 Prelid3a Apoa4 Abca3 Esyt1 Pitpnb
Vps13c Apoa2 Abcg8 Vps13d Gramd1a Osbpl11 C2cd2l Pheta2 Pltp Osbpl8 Vps13a Star Abca1 Stard4 Stard7 Pitpnm1 Abcg5 Pitpnc1 Osbpl3 Osbpl9 Cert1 Pitpnm3 Osbpl5 Osbpl10 Apoe
Stard3nl Pitpna Arv1 Mttp Abca7 Vat1 Pheta1

Identifier: GO:0120013
Synonyms: intermembrane lipid transfer activity
Parent terms: is a transporter activity; is a lipid carrier activity
Child terms with annotated genes: phosphatidylinositol transfer activity (11); glycolipid transfer activity (3); phospholipid transfer activity (34); sterol transfer activity (27); sphingolipid transfer activity (12); diacylglyceride transfer activity (1); triglyceride transfer activity (1); lipid exchange activity (8)
